Organism: Homo sapiens
Source: singleCellBase
Tissue: Lung

Markers, PMID 32413319 (1):
MKI67

Cell type: Proliferating cells, Lung
Papers: SARS-CoV-2 Receptor ACE2 Is an Interferon-Stimulated Gene in Human Airway Epithelial Cells and Is Detected in Specific Cell Subsets across Tissues
